methylglyoxal catabolic process
Candida tropicalis MYA-3404, Gene Ontology annotations

The chemical reactions and pathways resulting in the breakdown of methylglyoxal, CH3-CO-CHO, the aldehyde of pyruvic acid.

Identifier: GO:0051596
Synonyms: methylglyoxal breakdown; methylglyoxal catabolism; methylglyoxal degradation
Parent terms: is a methylglyoxal metabolic process; is a ketone catabolic process; is a aldehyde catabolic process; is a cellular detoxification of methylglyoxal
Aspect: biological process
Evidence codes: IEA electronic annotation

Genes annotated directly (1):
- CTRG_02543 (protein SNO4): acts upstream of or within, IEA
